GO term: Wnt signaling pathway, planar cell polarity pathway
Species: Caenorhabditis elegans
Database: Gene Ontology annotations
Description: A type of non-canonical Wnt signaling pathway in which Wnt binding to its receptor on the surface of a target cell results in the activation small G proteins such as Rho, Rac, and Cdc42 which, in turn activate effectors, including C-Jun N-terminal kinase (JNK) and Rho kinase (Rok). The signaling ends with change in the transcription of target genes and/or reorganisation of the cytoskeleton.
Identifier: GO:0060071
Synonyms: PCP pathway; planar cell polarity pathway; Wnt receptor signaling pathway, planar cell polarity pathway; Wnt receptor signalling pathway, planar cell polarity pathway; Wnt-activated signaling pathway, planar cell polarity pathway
Parent terms: is a non-canonical Wnt signaling pathway
Aspect: biological process
Evidence codes: IBA biological aspect of ancestor; IGI genetic interaction

Genes annotated directly (2):
- mig-5 (Segment polarity protein dishevelled homolog mig-5): involved in, IGI with lin-44 PMID:16631156
- vang-1 (Vang-like protein): involved in, IGI with lin-17 PMID:18724937; IBA
